PFOCR Pathway Figure Associations 2024
Organism: Homo sapiens
Source: Harmonizome
Sets of genes/proteins extracted from pathway figures in research publications using optical character recognition, updated for 2024

AKT2, BAG4, HDAC10 (PMC10705939__F2; Schematic diagram of the regulatory pathways of K+ channels or transporters in Arabidopsis and rice (Pathway Figure Optical Character Recognition, ))
BCL2, SRI, STAT3 (PMC11241191__F7; Schematic illustration of SRI regulating apoptosis in HCC (Pathway Figure Optical Character Recognition, ))
GLI2, KIF7, SMO, SUFU (PMC11274597__F1; Outline of the HH signaling pathway [16] (Pathway Figure Optical Character Recognition, ))
CXCR2, GRK2, GRK5, TLR4 (PMC2785474__F4; TLR4 and chemokine receptor cross-talk (Pathway Figure Optical Character Recognition, ))
ELOVL1, ELOVL2, ELOVL3, ELOVL4, ELOVL5 (PMC10383069__F2; Understanding the Roles of Very-Long-Chain Polyunsaturated Fatty Acids (VLC-PUFAs) in Eye Health (Pathway Figure Optical Character Recognition, ))
FADD, FAS (PMC2196031__F8; Schematic presentation of the proposed sites of inhibition of the ceramide pathway by CrmA and Bcl-2 (Pathway Figure Optical Character Recognition, ))
ATM, ATR, BRCA1, BRCA2, MTOR, PTEN (PMC10177107__F1; Different signaling pathways and epigenetic mechanisms that have been deregulated during TNBC progression and growth, contributing to stemness (Pathway Figure Optical Character Recognition, ))
IL1B, TG, TLR4 (PMC10528955__F1; Neuroinflammation: A Modifiable Pathway Linking Obesity, Alzheimer’s disease, and Depression (Pathway Figure Optical Character Recognition, ))
CDH1, CDH2, CTNNB1 (PMC10669635__F3; Partial epithelial to mesenchymal transition (p-EMT) and full EMT with associated biological markers (Pathway Figure Optical Character Recognition, ))
APC, CD28, CD80, CD86, LAT, TNF (PMC10931645__F2; Systematic Review of the Advances in the Study of T Lymphocyte Suppressor Receptors in HBV Infection: Potential Therapeutic Targets (Pathway Figure Optical Character Recognition, ))
CYP7A1, FGFR4, IRS1, PDK1 (PMC11273247__F11; Sodium sulphate ameliorates hypercholesterolemia and hepatic insulin resistance in mice fed an HCD (Pathway Figure Optical Character Recognition, ))
CDK4, CDK6, FGFR1, MTOR, WEE1 (PMC10380517__F2; CDK4/6 Inhibitor Resistance in Hormone Receptor-Positive Metastatic Breast Cancer: Translational Research, Clinical Trials, and Future Directions (Pathway Figure Optical Character Recognition, ))
BDNF, GLS, MTOR (PMC11022384__F3; Metabolic characteristics of microglia (Pathway Figure Optical Character Recognition, ))
IL16, IL1B, NLRP12, NLRP3, NLRP7, PSTPIP1 (PMC2996236__F2; Autoinflammatory disease regulated by IL-1B (inflammasomopathies) and NFKB (Pathway Figure Optical Character Recognition, ))
ATM, SIRT1, TERF2 (PMC10998350__F5; Pyrroloquinoline quinone promotes human mesenchymal stem cell-derived mitochondria to improve premature ovarian insufficiency in mice through the SIRT1/ATM/p53 pathway (Pathway Figure Optical Character Recognition, ))
PIAS1, PIAS3, PIAS4, TNF (PMC10999569__F3; PIAS family in cancer: from basic mechanisms to clinical applications (Pathway Figure Optical Character Recognition, ))
GPAT2, GPAT3, GPAT4, LPA, PC, PEPC (PMC2819352__F6; Relationship of GPAT4 to other enzymes in the pathway of de novo glycerolipid synthesis (Pathway Figure Optical Character Recognition, ))
CPT2, HMGCR, PPARA (PMC10506516__F6; Schematics of proposed pathway for beneficial effects of L-carnitine on lipid parameters (Pathway Figure Optical Character Recognition, ))
CD36, ORMDL3, PDE3B, TG, TMEM86A (PMC10545718__F2; Genetic deletion of lipid biosynthetic and metabolic enzymes on adipocyte metabolism (Pathway Figure Optical Character Recognition, ))
BAD, EGFR, MTOR, PC, PDK1, PI3 (PMC2570545__F2; EGFR signalling pathway in lipid rafts (Pathway Figure Optical Character Recognition, ))
CD14, MT-CO2, MYD88, PDE4D (PMC2945552__F11; Proposed signaling pathway modulated by TH2-3 in LPS-induced RAW264.7 cells (Pathway Figure Optical Character Recognition, ))
MSX2, TGFBR2, TLL1 (PMC11284857__F3; Disturbance of DFC signaling pathways results in disorders of osteoclast differentiation (Pathway Figure Optical Character Recognition, ))
CDH1, FOSL1 (PMC11121637__F1; Schematic representation illustrates the role of miRNAs in the regulation of FOSL1 (Pathway Figure Optical Character Recognition, ))
CD4, H1-7 (PMC10912471__F2; Notch signaling pathway in tumor immune microenvironment (Pathway Figure Optical Character Recognition, ))
EEF2, EIF4E, GSK3B, MTOR (PMC2576557__F10; Schematic diagram showing the pathway involved in high glucose- and high insulin-induced extracellular matrix protein synthesis mediated by GSK3B and eIF2BE (Pathway Figure Optical Character Recognition, ))
MAP4K3, MLST8, MTOR, RHEB, TSC1, TSC2 (PMC2650010__F2; Akt-dependent and independent mechanisms of mTOR regulation in cancer (Pathway Figure Optical Character Recognition, ))
BAD, CASP9, MDM2, MTOR, PTEN (PMC3076281__F3; Effect of sphingolipids on the PI3K/AKT pathway (Pathway Figure Optical Character Recognition, ))
ATF6, JAK1, STAT3, VDR (PMC10451996__F12; Mechanism by which fibroblast upregulation of VDR suppresses lung fibroblast proliferation and activation during pulmonary fibrosis (Pathway Figure Optical Character Recognition, ))
CASR, CTNNB1, TRPM7 (PMC10816532__F3; Potential mechanisms underlying the inhibitory effects of magnesium on vascular calcification (Pathway Figure Optical Character Recognition, ))
EPO, EPOR, JAK2 (PMC2483757__F1; Kinetic model of the EpoR/GATA-1 network implicated in erythrocyte progenitor commitment (Pathway Figure Optical Character Recognition, ))
